Signature: Breast_Turashvili07_201genes
Species: Homo sapiens
Database: GeneSigDB
Description: Differentially expressed probe sets between lobular carcinoma (Tlob) and normal ductal (D) cells found by both rank products and pairwise analysis.
Tissue: Breast
Study organism: Human
Platform: affy_U133Plus2
Source paper: PMID 17389037, Tab51

Genes (166):
CDH1, MYBPC1, HSPA6, KCTD14, RARRES1, CGNL1, SFRP1, COMP, PI15, ERICH1, IL17RB, COL1A2, SPAG9, PRC1, PRRX1, LONP2, SSR1, AC008268.1, SMCHD1, ID4, UBTD2, POSTN, CX3CR1, WIPF1, STC2,
GALNT3, SERPINA6, IRX1, CILP, GPX8, PLXDC1, APLP2, KRT14, COL5A2, MXRA5, CCL28, GNA13, CITED1, MAOA, TM4SF18, CDC37L1, AZGP1, NOTCH2, CX3CL1, RP11-706O15.7, HOOK1, HAUS1, MRPS25, ITM2A, AEBP1,
SAA1, RP11-33B1.1, LAMB1, MMP7, CPB1, ELF5, LYPD6, ACTA2, COL5A1, ASPN, IGF1, EFS, CNN1, ITGA2, CCN4, CYP4X1, KLF8, FBN1, ENTPD5, ADAM12, KRT23, AK5, FMO5, NR3C2, SULF1,
DMD, DOCK1, VCAN, LRRC15, BGN, C5AR1, GABRP, COL3A1, ZEB1, CLIC6, ENPEP, MGP, CA2, THBS2, RGS1, PDK4, ZNF117, PTGER4, JUP, MYLK, COL6A3, TRIM29, RIOK3, SORL1, PDZK1,
THY1, SOCS2, FBXO28, KRT15, INHBA, BBX, OXTR, HIPK2, IFI44, SYNM, SFRP2, COL8A1, PLXNC1, COL12A1, ANK3, PIP, FN1, MICAL2, EDNRA, LYZ, HNRNPLL, IL20RA, LAMB3, TTC6, SNTB2,
COL1A1, TIE1, CYP2J2, AGTPBP1, UXS1, TAGAP, CP, SPARC, TES, ZNF398, SPATA17, ISM1, FNDC1, COL11A1, CYB5R2, MIR1245A, SULF2, PNMA8A, ASAP1, DST, HYCC1, CXCR4, CHPT1, LOX, RAB18,
WLS, FUT8, CD69, NTRK2, PERP, EHF, KRT6B, RAP2C, UBR3, KRT5, PAPOLA, ACTG2, NAA15, ZNF542P, CTHRC1, ATP11B
